Organism: Homo sapiens
Source: miEAA, GO Annotations indirect mature

microRNAs (34):
- hsa-miR-16-5p
- hsa-miR-6864-3p
- hsa-miR-6501-5p
- hsa-miR-3664-5p
- hsa-miR-124-3p
- hsa-miR-6817-3p
- hsa-miR-330-5p
- hsa-miR-6715b-3p
- hsa-miR-1306-5p
- hsa-miR-4639-3p
- hsa-miR-3191-5p
- hsa-miR-1304-3p
- hsa-miR-1267
- hsa-miR-660-3p
- hsa-miR-6890-3p
- hsa-miR-5706
- hsa-miR-4772-3p
- hsa-miR-4423-5p
- hsa-miR-8055
- hsa-miR-6764-3p
- hsa-miR-4782-5p
- hsa-miR-326
- hsa-miR-4502
- hsa-miR-6824-3p
- hsa-miR-129-5p
- hsa-miR-518c-5p
- hsa-miR-744-3p
- hsa-miR-367-5p
- hsa-miR-378j
- hsa-miR-6794-3p
- hsa-miR-3672
- hsa-miR-4768-5p
- hsa-miR-4524a-3p
- hsa-miR-6839-5p

microRNA set: cytoplasmic U snRNP body (GO:0071254)
